Organism: Danio rerio
Source: Alliance of Genome Resources disease annotations
Evidence codes: IEA electronic annotation

Associated genes (2):
- grxcr1a (glutaredoxin and cysteine rich domain containing 1 a): implicated via orthology, IEA based on GRXCR1 (Hsa)
- grxcr1b (glutaredoxin and cysteine rich domain containing 1 b): implicated via orthology, IEA based on GRXCR1 (Hsa)

Disease: autosomal recessive nonsyndromic deafness 25
An autosomal recessive nonsyndromic deafness that is characterized by prelingual onset with moderate to profound, progressive hearing loss and has material basis in mutation in the GRXCR1 gene on chromosome 4p13.
Identifier: DOID:0110483
Synonyms: autosomal recessive deafness 25; AUTOSOMAL RECESSIVE NONSYNDROMIC HEARING LOSS 25; DFNB25
Parent terms: is a autosomal recessive nonsyndromic deafness
